Organism: Mus musculus
Source: miEAA, miRWalk GO mature

microRNAs (5):
- mmu-miR-26a-5p
- mmu-miR-7b-5p
- mmu-miR-223-3p
- mmu-miR-190a-5p
- mmu-miR-149-5p

microRNA set: GO0007340 acrosome reaction
